mir-1684
Gallus gallus, miEAA, miRBase Family precursor

microRNAs (2):
- gga-mir-1684b
- gga-mir-1684a
